microRNA set: UGUAUAA
Species: Homo sapiens
Database: miEAA, miRBase Seed family mature

microRNAs (1):
hsa-miR-568
